microRNA set: DYM
Species: Homo sapiens
Database: miEAA, miRTarBase mature

microRNAs (16):
hsa-miR-106a-3p, hsa-miR-1238-3p, hsa-miR-129-5p, hsa-miR-223-5p, hsa-miR-3127-3p, hsa-miR-3680-3p, hsa-miR-450b-5p, hsa-miR-4691-5p, hsa-miR-507, hsa-miR-557, hsa-miR-670-3p, hsa-miR-6749-3p, hsa-miR-6756-3p, hsa-miR-6792-3p, hsa-miR-6832-3p, hsa-miR-941
